Disease: severe acute respiratory syndrome
Species: Xenopus tropicalis
Database: Alliance of Genome Resources disease annotations
Description: A Coronavirus infectious disease that results in infection located in respiratory tract, has material basis in Severe acute respiratory syndrome coronavirus (SARS-CoV or SARS-CoV-1), a subtype of Betacoronavirus pandemicum, which is transmitted by droplet spread of respiratory secretions, transmitted by ingestion of contaminated food, or transmitted by fomites. The infection has symptom fever, has symptom headache, has symptom body aches, has symptom dry cough, and has symptom hypoxia.
Identifier: DOID:2945
Synonyms: SARS; SARS (Severe Acute Respiratory Syndrome); SARS-CoV infection
Parent terms: is a Coronavirus infectious disease; is a syndrome; is a Respiratory Tract Infections
Evidence codes: IEA electronic annotation

Associated genes (70):
- abo (ABO, alpha 1-3-N-acetylgalactosaminyltransferase and alpha 1-3-galactosyltransferase): implicated via orthology, IEA based on ABO (Hsa)
- abo.2 (ABO, alpha 1-3-N-acetylgalactosaminyltransferase and alpha 1-3-galactosyltransferase gene 2): implicated via orthology, IEA based on ABO (Hsa)
- abo.4 (ABO, alpha 1-3-N-acetylgalactosaminyltransferase and alpha 1-3-galactosyltransferase gene 4): implicated via orthology, IEA based on ABO (Hsa)
- ace2 (angiotensin converting enzyme 2): implicated via orthology, IEA based on ACE2 (Hsa)
- anpep (alanyl aminopeptidase, membrane): marker via orthology, IEA based on ANPEP (Hsa)
- bpi (bactericidal permeability increasing protein (provisional)): marker via orthology, IEA based on BPI (Hsa)
- bpi5 (bactericidal permeability increasing protein 5): marker via orthology, IEA based on BPI (Hsa)
- c5ar1 (complement C5a receptor 1): marker via orthology, IEA based on C5AR1 (Hsa)
- casp3.2 (caspase 3, gene 2): marker via orthology, IEA based on CASP3 (Hsa)
- casp9 (caspase 9): marker via orthology, IEA based on CASP9 (Hsa)
- ccl5 (chemokine (C-C motif) ligand 5): implicated via orthology, IEA based on CCL5 (Hsa) | marker via orthology, IEA based on CCL5 (Hsa)
- cd14 (CD14 molecule): marker via orthology, IEA based on CD14 (Hsa)
- cd3e (CD3e molecule): marker via orthology, IEA based on CD3E (Hsa)
- cd68 (CD68 molecule): marker via orthology, IEA based on CD68 (Hsa)
- cd9 (CD9 protein): marker via orthology, IEA based on CD9 (Hsa)
- clcf1 (cardiotrophin like cytokine factor 1): marker via orthology, IEA based on CLCF1 (Hsa)
- clec4ml (C-type lectin domain family 4 member M like): implicated via orthology, IEA based on CLEC4M (Hsa)
- clec6a (asialoglycoprotein receptor 1-like): implicated via orthology, IEA based on CLEC4M (Hsa)
- cxcl10 (C-X-C motif chemokine ligand 10): marker via orthology, IEA based on CXCL10 (Hsa)
- cxcl2 (C-X-C motif chemokine ligand 2): marker via orthology, IEA based on CXCL8 (Hsa); IEA based on CXCL8 (Hsa), Cxcl1 (Rno)
- cxcl8a (C-X-C motif chemokine ligand 8a gene 1): marker via orthology, IEA based on CXCL8 (Hsa)
- cxcl8a.2 (C-X-C motif chemokine ligand 8a gene 2): marker via orthology, IEA based on CXCL8 (Hsa)
- cxcl8b.2 (C-X-C motif chemokine ligand 8b gene 2): marker via orthology, IEA based on CXCL8 (Hsa)
- cxcl9 (C-X-C motif chemokine ligand 9): marker via orthology, IEA based on CXCL10 (Hsa)
- fgf7 (fibroblast growth factor 7): marker via orthology, IEA based on FGF7 (Hsa)
- fshb (follicle stimulating hormone subunit beta): marker via orthology, IEA based on FSHB (Hsa)
- gh2 (growth hormone 2): marker via orthology, IEA based on GH1 (Hsa)
- ifng (interferon gamma): marker via orthology, IEA based on IFNG (Hsa) | implicated via orthology, IEA based on IFNG (Hsa)
- igf1 (insulin like growth factor 1): marker via orthology, IEA based on IGF1 (Hsa)
- il10 (interleukin 10): marker via orthology, IEA based on IL10 (Hsa), Il10 (Rno)
- il12rb1 (interleukin 12 receptor subunit beta 1): implicated via orthology, IEA based on IL12RB1 (Hsa)
- il18 (interleukin 18 gene 1): marker via orthology, IEA based on IL18 (Hsa)
- il1r1 (interleukin 1 receptor type 1 gene 1): marker via orthology, IEA based on IL1R1 (Hsa)
- il6 (interleukin 6): marker via orthology, IEA based on IL6 (Hsa); IEA based on IL6 (Hsa), Il6 (Rno)
- itga2b (integrin subunit alpha 2b): marker via orthology, IEA based on ITGA2B (Hsa)
- lhb (luteinizing hormone subunit beta): marker via orthology, IEA based on LHB (Hsa)
- LOC100485927 (toll-like receptor 2 type-2): marker via orthology, IEA based on TLR2 (Hsa)
- LOC100491571 (histo-blood group ABO system transferase): implicated via orthology, IEA based on ABO (Hsa)
- LOC100491742 (histo-blood group ABO system transferase): implicated via orthology, IEA based on ABO (Hsa)
- LOC100491908 (histo-blood group ABO system transferase): implicated via orthology, IEA based on ABO (Hsa)
- LOC100492907 (histo-blood group ABO system transferase): implicated via orthology, IEA based on ABO (Hsa)
- LOC100493418 (carcinoembryonic antigen-related cell adhesion molecule 8-like): marker via orthology, IEA based on CEACAM8 (Hsa)
- LOC100496716 (interleukin-18): marker via orthology, IEA based on IL18 (Hsa)
- LOC100497196 (prolactin): marker via orthology, IEA based on PRL (Hsa)
- LOC100497748 (thrombomodulin): marker via orthology, IEA based on THBD (Hsa)
- LOC100498019 (prolactin): marker via orthology, IEA based on PRL (Hsa)
- LOC100498521 (carcinoembryonic antigen-related cell adhesion molecule 1): marker via orthology, IEA based on CEACAM8 (Hsa)
- LOC101730594 (carcinoembryonic antigen-related cell adhesion molecule 6): marker via orthology, IEA based on CEACAM8 (Hsa)
- LOC101734865 (histo-blood group ABO system transferase): implicated via orthology, IEA based on ABO (Hsa)
- LOC116406760 (histo-blood group ABO system transferase-like): implicated via orthology, IEA based on ABO (Hsa)
- mhc1-uaa (major histocompatibility complex, class I, UA alpha chain): implicated via orthology, IEA based on HLA-B (Hsa)
- mhc1-uca (major histocompatibility complex, class 1, UC alpha chain): implicated via orthology, IEA based on HLA-B (Hsa)
- mhc2-daa (major histocompatibility complex, class II, DA alpha): marker via orthology, IEA based on HLA-DRA (Hsa)
- mhc2-dab (major histocompatibility complex, class II, DA beta): implicated via orthology, IEA based on HLA-DRB1 (Hsa)
- msr1 (macrophage scavenger receptor 1): marker via orthology, IEA based on MSR1 (Hsa)
- nfil3 (nuclear factor, interleukin 3 regulated): marker via orthology, IEA based on NFIL3 (Hsa)
- pecam1 (platelet and endothelial cell adhesion molecule 1): marker via orthology, IEA based on PECAM1 (Hsa)
- plat (plasminogen activator, tissue): marker via orthology, IEA based on PLAT (Hsa)
- pomc (proopiomelanocortin): marker via orthology, IEA based on POMC (Hsa)
- prl (prolactin, gene 1): marker via orthology, IEA based on PRL (Hsa)
- prl.2 (prolactin, gene 2): marker via orthology, IEA based on PRL (Hsa)
- rab31 (RAB31, member RAS oncogene family): marker via orthology, IEA based on RAB31 (Hsa)
- serpina3 (serpin peptidase inhibitor, clade A (alpha-1 antiproteinase, antitrypsin), member 3): marker via orthology, IEA based on SERPINA3 (Hsa)
- stat1 (signal transducer and activator of transcription 1): implicated via orthology, IEA based on Stat1 (Mmu)
- tgfb1 (transforming growth factor beta 1): marker via orthology, IEA based on TGFB1 (Hsa), Tgfb1 (Rno)
- thbd (thrombomodulin): marker via orthology, IEA based on THBD (Hsa)
- tlr2 (toll like receptor 2): marker via orthology, IEA based on TLR2 (Hsa)
- tnf (tumor necrosis factor): marker via orthology, IEA based on TNF (Hsa)
- tshb (thyroid stimulating hormone beta): marker via orthology, IEA based on TSHB (Hsa)
- XB22169518 (WAP four-disulfide core domain protein 8-like, whey acidic protein-like): marker via orthology, IEA based on SLPI (Hsa)
